Organism: Rattus norvegicus
Source: Gene Ontology annotations
Aspect: cellular component
Evidence codes: IBA biological aspect of ancestor; IDA direct assay; IEA electronic annotation; ISO sequence orthology; ISS sequence or structural similarity

Genes annotated directly (13):
- Smarcal1 (SNF2 related chromatin remodeling annealing helicase 1): colocalizes with, ISS; IEA | part of, ISO
- Rpa3l1: part of, IBA
- Tonsl (tonsoku-like, DNA repair protein): colocalizes with, ISS; IEA | part of, ISO
- Xpa: part of, ISO
- Rpa1: part of, IDA PMID:7503737; IDA PMID:8463251; ISO
- Cdc5l (cell division cycle 5-like): colocalizes with, ISS | part of, ISO
- Rpa3: part of, IDA PMID:7503737; IBA; ISO
- Rpa2: part of, IDA PMID:7503737; IDA PMID:8463251; IBA; ISO
- Helb (DNA helicase B): colocalizes with, IEA | part of, ISO
- Plrg1 (pleiotropic regulator 1): colocalizes with, ISS | part of, ISO
- Ercc5 (ERCC excision repair 5, endonuclease): part of, ISO
- Prpf19: colocalizes with, ISS | part of, ISO
- Bcas2: colocalizes with, IEA | part of, ISO

GO term: DNA replication factor A complex
A conserved heterotrimeric complex that binds nonspecifically to single-stranded DNA and is required for multiple processes in eukaryotic DNA metabolism, including DNA replication, DNA repair, and recombination. In all eukaryotic organisms examined the complex is composed of subunits of approximately 70, 30, and 14 kDa.
Identifier: GO:0005662
Synonyms: replication protein A; RPA
Parent terms: is a nuclear protein-containing complex; part of nuclear replisome
